histone deubiquitinase activity
Gallus gallus, Gene Ontology annotations

A deubiquitinase that cleaves ubiquitin from a histone protein to which it is conjugated.

Identifier: GO:0140934
Parent terms: is a deubiquitinase activity; is a histone modifying activity
Child terms with annotated genes: histone H2B deubiquitinase activity (3); histone H2A deubiquitinase activity (4)
Aspect: molecular function
Evidence codes: IEA electronic annotation

Genes annotated directly (2):
- MINDY1 (MINDY lysine 48 deubiquitinase 1): enables, IEA
- MINDY2 (MINDY lysine 48 deubiquitinase 2): enables, IEA

Further genes annotated to more specific terms (6):
- A0A8V1ALD4
- USP49 (ubiquitin specific peptidase 49)
- BAP1 (BRCA1 associated protein 1)
- USP22 (ubiquitin specific peptidase 22)
- MYSM1 (Myb like, SWIRM and MPN domains 1)
- USP16 (ubiquitin specific peptidase 16)
